DDX39A (Homo sapiens): relations recorded in curated interaction databases (part 2 of 2)

DDX39A interacts with NFX1 (BioGRID) [PMID 31059266]; NFYC-AS1 (BioGRID) [PMID 32393512]; NHERF2 (BioGRID) [PMID 32393512]; NHS (BioGRID) [PMID 32393512]; NIM1K (BioGRID) [PMID 32393512]; NIPAL2 (BioGRID) [PMID 32393512]; NIPSNAP2 (BioGRID) [PMID 20562859]; NKX3-2 (BioGRID) [PMID 32393512]; NLRP7 (BioGRID) [PMID 33838681]; NMRK1 (BioGRID) [PMID 32393512]; NOC4L (BioGRID) [PMID 32393512]; NOS3 (BioGRID) [PMID 32393512]; NOVA1 (BioGRID) [PMID 32393512]; NPAS3 (BioGRID) [PMID 32393512]; NPIPB3 (BioGRID) [PMID 32393512]; NR1H2 (BioGRID) [PMID 32393512]; NR2C2 (BioGRID) [PMID 30463901]; NR2F2-AS1 (BioGRID) [PMID 32393512]; NR4A1 (BioGRID) [PMID 32393512]; NR4A3 (BioGRID) [PMID 32393512]; NREP (BioGRID) [PMID 32393512]; NRG2 (BioGRID) [PMID 32393512]; NT5C2 (BioGRID) [PMID 32393512]; NTAN1 (BioGRID) [PMID 32393512]; NTRK1 (BioGRID) [PMID 25921289].
DDX39A interacts with NUDCD2 (BioGRID) [PMID 32393512]; NUDT11 (BioGRID) [PMID 32393512]; NUDT12 (BioGRID) [PMID 32393512]; NUDT22 (BioGRID) [PMID 32393512]; NUDT3 (BioGRID) [PMID 32393512]; NUP50 (BioGRID) [PMID 32393512]; NUPR1 (BioGRID) [PMID 32780723]; NUTM2A (BioGRID) [PMID 32393512]; NUTM2A-AS1 (BioGRID) [PMID 32393512]; NWD2 (BioGRID) [PMID 32393512]; ODAD3 (BioGRID) [PMID 32393512]; OLFML2A (BioGRID) [PMID 32393512]; OLFML2B (BioGRID) [PMID 32393512]; OLIG2 (BioGRID) [PMID 32393512]; OPRL1 (BioGRID) [PMID 32393512]; OPTN (BioGRID) [PMID 33545068]; ORMDL1 (BioGRID) [PMID 32393512]; OSBPL7 (BioGRID) [PMID 32393512]; OSCP1 (BioGRID) [PMID 32393512]; OST4 (BioGRID) [PMID 32393512]; OVGP1 (BioGRID) [PMID 32393512]; OVOL2 (BioGRID) [PMID 35896951]; P2RY11 (BioGRID) [PMID 32393512]; PABIR3 (BioGRID) [PMID 32393512]; PABPC1 (BioGRID) [PMID 26344197].
DDX39A interacts with PABPC4 (BioGRID) [PMID 26344197]; PACS1 (BioGRID) [PMID 32393512]; PAFAH1B3 (BioGRID) [PMID 32393512]; PALM (BioGRID) [PMID 32393512]; PANTR1 (BioGRID) [PMID 32393512]; PAOX (BioGRID) [PMID 32393512]; PARP1 (BioGRID) [PMID 24140708]; PAWR (BioGRID) [PMID 26344197]; PBX3 (BioGRID) [PMID 32393512]; PCBP3 (BioGRID) [PMID 32393512]; PCDH17 (BioGRID) [PMID 32393512]; PCDH7 (BioGRID) [PMID 26186194, 36762613]; PCM1 (BioGRID) [PMID 32393512]; PCOLCE (BioGRID) [PMID 32393512]; PCOLCE-AS1 (BioGRID) [PMID 32393512]; PDCD4 (BioGRID) [PMID 35831314]; PDCD7 (BioGRID) [PMID 32393512]; PDE5A (BioGRID) [PMID 32393512]; PDF (BioGRID) [PMID 32393512]; PDPN (BioGRID) [PMID 32393512]; PDSS2 (BioGRID) [PMID 32393512]; PDZD7 (BioGRID) [PMID 32393512]; PGF (BioGRID) [PMID 32393512]; PGGT1B (BioGRID) [PMID 32393512]; PHB1 (BioGRID) [PMID 27025967].
DDX39A interacts with PHC1P1 (BioGRID) [PMID 32393512]; PHF7 (BioGRID) [PMID 32393512]; PHKA1P1 (BioGRID) [PMID 32393512]; PHLDA1 (BioGRID) [PMID 32393512]; PHOSPHO1 (IntAct/BioGRID) [PMID 28330616]; PHOSPHO2 (BioGRID) [PMID 32393512]; PIGH (BioGRID) [PMID 32393512]; PIGP (BioGRID) [PMID 32393512]; PIGZ (BioGRID) [PMID 32393512]; PIK3CA (BioGRID) [PMID 32393512]; PIM1 (BioGRID) [PMID 32393512]; PIR (BioGRID) [PMID 32393512]; PIWIL4 (BioGRID) [PMID 32393512]; PKD1L1 (BioGRID) [PMID 32393512]; PKD1L2 (BioGRID) [PMID 32393512]; PLA2G15 (BioGRID) [PMID 32393512]; PLA2G4C (BioGRID) [PMID 32393512]; PLD1 (BioGRID) [PMID 32393512]; PLD6 (BioGRID) [PMID 35007762]; PLEKHA4 (BioGRID) [PMID 31091453, 32393512]; PLEKHB1 (BioGRID) [PMID 32393512]; PLEKHG1 (BioGRID) [PMID 32393512]; PLEKHG4 (IntAct/BioGRID) [PMID 32203420]; PLEKHM3 (BioGRID) [PMID 32393512]; PLK3 (BioGRID) [PMID 32393512].
DDX39A interacts with PLPP6 (BioGRID) [PMID 32393512]; PLXDC2 (BioGRID) [PMID 32393512]; PMF1 (BioGRID) [PMID 32393512]; PMF1-BGLAP (BioGRID) [PMID 32393512]; PMM2 (BioGRID) [PMID 32393512]; PMP22 (BioGRID) [PMID 32393512]; PMVK (BioGRID) [PMID 32393512]; PNKD (BioGRID) [PMID 32393512]; POLE4 (BioGRID) [PMID 32393512]; POLR2C (BioGRID) [PMID 32393512]; POP4 (BioGRID) [PMID 32393512]; POU2F2 (BioGRID) [PMID 32393512]; POU3F2 (BioGRID) [PMID 32393512]; PPAN (BioGRID) [PMID 32393512]; PPIL3 (BioGRID) [PMID 32393512]; PPM1N (BioGRID) [PMID 32393512]; PPP1R14A (BioGRID) [PMID 32393512]; PPP1R35 (BioGRID) [PMID 32393512]; PPP1R3F (BioGRID) [PMID 32393512]; PPP2CB (BioGRID) [PMID 32393512]; PPP2R2C (BioGRID) [PMID 32393512]; PPP2R3B (BioGRID) [PMID 32393512]; PPP3CB (BioGRID) [PMID 32393512]; PPT2 (BioGRID) [PMID 32393512]; PRCP (BioGRID) [PMID 32393512].
DDX39A interacts with PRDM11 (BioGRID) [PMID 32393512]; PRDM5 (BioGRID) [PMID 32393512]; PRDM8 (BioGRID) [PMID 32393512]; PRELID3A (BioGRID) [PMID 32393512]; PRKAB1 (BioGRID) [PMID 32393512]; PRKACB (BioGRID) [PMID 32393512]; PRKAR2A-AS1 (BioGRID) [PMID 32393512]; PRKCG (BioGRID) [PMID 32393512]; PRKCQ-AS1 (BioGRID) [PMID 32393512]; PRKN (BioGRID) [PMID 35256949, 35509820]; PRMT1 (BioGRID) [PMID 32393512]; PRPF18 (BioGRID) [PMID 32393512]; PRPF40B (BioGRID) [PMID 32393512]; PRR16 (BioGRID) [PMID 32393512]; PRR22 (BioGRID) [PMID 32393512]; PSD4 (BioGRID) [PMID 32393512]; PSMD14 (BioGRID) [PMID 30745168, 32393512]; PSMD6-AS2 (BioGRID) [PMID 32393512]; PSRC1 (BioGRID) [PMID 32393512]; PTK2 (IntAct/BioGRID) [PMID 21900206]; PTPN2 (BioGRID) [PMID 32393512]; PTPN5 (BioGRID) [PMID 32393512]; PTPN6 (BioGRID) [PMID 32393512]; PTPN7 (BioGRID) [PMID 32393512]; PTPRZ1 (BioGRID) [PMID 32393512].
DDX39A interacts with PXMP2 (BioGRID) [PMID 32393512]; QDPR (BioGRID) [PMID 32393512]; QPCT (BioGRID) [PMID 32393512]; QRICH2 (BioGRID) [PMID 32393512]; RAB30 (BioGRID) [PMID 32393512]; RAB4B (BioGRID) [PMID 32393512]; RAD52 (BioGRID) [PMID 32393512]; RANBP2 (BioGRID) [PMID 32393512]; RAP2A (BioGRID) [PMID 26344197]; RAP2C (BioGRID) [PMID 26344197]; RASGEF1B (BioGRID) [PMID 32393512]; RASGEF1C (BioGRID) [PMID 32393512]; RBM33 (BioGRID) [PMID 35271311]; RBM38 (BioGRID) [PMID 32393512]; RBM39 (BioGRID) [PMID 28302793]; RBP7 (BioGRID) [PMID 32393512]; RBX1 (BioGRID) [PMID 30349055]; RECK (BioGRID) [PMID 32393512]; RELB (BioGRID) [PMID 32393512]; RERG (BioGRID) [PMID 32393512]; RET (BioGRID) [PMID 32393512]; RGS9BP (BioGRID) [PMID 32393512]; RHNO1 (BioGRID) [PMID 32393512]; RIBC2 (BioGRID) [PMID 32393512]; RICTOR (BioGRID) [PMID 32393512].
DDX39A interacts with RMND1 (BioGRID) [PMID 32393512]; RNF11 (BioGRID) [PMID 32393512]; RNF115 (BioGRID) [PMID 32393512]; RNF128 (BioGRID) [PMID 32393512]; RNF182 (BioGRID) [PMID 32393512]; RNF4 (IntAct/BioGRID) [PMID 32296183]; RNFT2 (BioGRID) [PMID 32393512]; RNPC3 (BioGRID) [PMID 32393512]; ROR2 (BioGRID) [PMID 32393512]; RPA3 (BioGRID) [PMID 32393512]; RPIA (BioGRID) [PMID 32393512]; RPN1 (BioGRID) [PMID 26344197]; RPS26 (BioGRID) [PMID 32393512]; RPTN (BioGRID) [PMID 32393512]; RRP1B (IntAct) [PMID 20926688]; RTN4R (BioGRID) [PMID 32393512]; RTN4RL1 (BioGRID) [PMID 32393512]; RWDD4 (BioGRID) [PMID 32393512]; RYBP (IntAct) [PMID 34316702]; RYR1 (BioGRID) [PMID 32393512]; RYR3 (BioGRID) [PMID 32393512]; S1PR5 (BioGRID) [PMID 32393512]; SALL4 (BioGRID) [PMID 32393512]; SAMD15 (BioGRID) [PMID 32393512]; SARNP (IntAct/BioGRID) [PMID 15338056, 16189514, 17196963, 21516116, 25416956, 30217970 and 1 more].
DDX39A interacts with SAT1 (IntAct/BioGRID) [PMID 25416956]; SC5D (BioGRID) [PMID 32393512]; SCARA5 (BioGRID) [PMID 32393512]; SCFD2 (BioGRID) [PMID 32393512]; SCN4B (BioGRID) [PMID 32393512]; SCO2 (BioGRID) [PMID 32393512]; SCOC-AS1 (BioGRID) [PMID 32393512]; SDHAF4 (BioGRID) [PMID 32393512]; SEC61G (BioGRID) [PMID 32393512]; SEMA6D (BioGRID) [PMID 32393512]; SENP1 (BioGRID) [PMID 32393512]; SENP7 (BioGRID) [PMID 32393512]; SEPTIN10 (BioGRID) [PMID 32393512]; SERBP1P5 (BioGRID) [PMID 32393512]; SERP2 (BioGRID) [PMID 32393512]; SERTAD1 (BioGRID) [PMID 32393512]; SERTAD3 (BioGRID) [PMID 32393512]; SF3A1 (BioGRID) [PMID 35271311]; SH3GL3 (BioGRID) [PMID 32393512]; SHB (BioGRID) [PMID 32393512]; SHPK (BioGRID) [PMID 32393512]; SHROOM2 (BioGRID) [PMID 32393512]; SIRPA (BioGRID) [PMID 32393512]; SIRT5 (BioGRID) [PMID 32393512]; SIVA1 (BioGRID) [PMID 32393512].
DDX39A interacts with SLAIN2 (BioGRID) [PMID 32393512]; SLC10A3 (BioGRID) [PMID 32393512]; SLC16A4 (BioGRID) [PMID 32393512]; SLC16A6 (BioGRID) [PMID 32393512]; SLC17A5 (BioGRID) [PMID 32393512]; SLC19A2 (BioGRID) [PMID 32393512]; SLC24A4 (BioGRID) [PMID 32393512]; SLC25A15 (BioGRID) [PMID 32393512]; SLC25A20 (BioGRID) [PMID 32393512]; SLC25A44 (BioGRID) [PMID 32393512]; SLC25A5-AS1 (BioGRID) [PMID 32393512]; SLC25A51 (BioGRID) [PMID 32393512]; SLC27A2 (BioGRID) [PMID 32393512]; SLC27A5 (BioGRID) [PMID 32393512]; SLC2A1 (BioGRID) [PMID 32393512]; SLC35A1 (BioGRID) [PMID 32393512]; SLC35A5 (BioGRID) [PMID 32393512]; SLC35G2 (BioGRID) [PMID 32393512]; SLC36A1 (BioGRID) [PMID 32393512]; SLC38A9 (BioGRID) [PMID 32393512]; SLC48A1 (BioGRID) [PMID 32393512]; SLC4A8 (BioGRID) [PMID 32393512]; SLC66A1 (BioGRID) [PMID 32393512]; SLC6A1 (BioGRID) [PMID 32393512]; SLC7A3 (BioGRID) [PMID 32393512].
DDX39A interacts with SLC8A3 (BioGRID) [PMID 32393512]; SLC8B1 (BioGRID) [PMID 32393512]; SLC9A3 (BioGRID) [PMID 32393512]; SLCO4A1 (BioGRID) [PMID 32393512]; SLX4 (IntAct) [PMID 19596235]; SMIM10L2A (BioGRID) [PMID 32393512]; SMIM10L2B (BioGRID) [PMID 32393512]; SMIM26 (BioGRID) [PMID 32393512]; SMIM30 (BioGRID) [PMID 32393512]; SMPD3 (BioGRID) [PMID 32393512]; SMS (BioGRID) [PMID 22863883]; SMURF1 (BioGRID) [PMID 34662580]; SNAI1 (BioGRID) [PMID 29331416]; SNHG5 (BioGRID) [PMID 32393512]; SNRPA (BioGRID) [PMID 35271311]; SNRPB (BioGRID) [PMID 35271311]; SNRPC (BioGRID) [PMID 35271311]; SNRPD1 (BioGRID) [PMID 35831314]; SNTB1 (BioGRID) [PMID 32393512]; SNW1 (IntAct/BioGRID) [PMID 20467437]; SNX19 (BioGRID) [PMID 32393512]; SNX25 (BioGRID) [PMID 32393512]; SNX27 (BioGRID) [PMID 34315543]; SNX32 (BioGRID) [PMID 32393512]; SOCS2 (BioGRID) [PMID 28883622].
DDX39A interacts with SOCS5 (BioGRID) [PMID 32393512]; SORBS1 (BioGRID) [PMID 32393512]; SORD (BioGRID) [PMID 22863883]; SOX2 (IntAct/BioGRID) [PMID 23667531, 34732716]; SOX21-AS1 (BioGRID) [PMID 32393512]; SOX6 (BioGRID) [PMID 32393512]; SOX8 (BioGRID) [PMID 32393512]; SPACA9 (BioGRID) [PMID 32393512]; SPAST (BioGRID) [PMID 32393512]; SPATA18 (BioGRID) [PMID 32393512]; SPATA31H1 (BioGRID) [PMID 32393512]; SPATA6 (BioGRID) [PMID 32393512]; SPCS2 (BioGRID) [PMID 32393512]; SPEF2 (BioGRID) [PMID 32393512]; SPG21 (BioGRID) [PMID 32393512]; SPINK4 (BioGRID) [PMID 32393512]; SPPL2A (BioGRID) [PMID 32393512]; SPRTN (BioGRID) [PMID 33567341]; SPRY2 (BioGRID) [PMID 32393512]; SPTLC3 (BioGRID) [PMID 32393512]; SREK1IP1 (BioGRID) [PMID 32393512]; SRPK2 (IntAct/BioGRID) [PMID 23602568]; SSBP3 (BioGRID) [PMID 32393512]; SSC5D (BioGRID) [PMID 32393512]; SSH3 (BioGRID) [PMID 32393512].
DDX39A interacts with SSR3 (BioGRID) [PMID 26344197]; SSRP1 (BioGRID) [PMID 35271311]; ST6GALNAC2 (BioGRID) [PMID 32393512]; STAG3L4 (BioGRID) [PMID 32393512]; STAG3L5P (BioGRID) [PMID 32393512]; STARD7-AS1 (BioGRID) [PMID 32393512]; STIM2 (BioGRID) [PMID 32393512]; STIMATE (BioGRID) [PMID 32393512]; STON1 (BioGRID) [PMID 32393512]; STRADB (BioGRID) [PMID 32393512]; STX1B (BioGRID) [PMID 32393512]; STX8 (BioGRID) [PMID 32393512]; STYK1 (BioGRID) [PMID 32393512]; SUGT1 (BioGRID) [PMID 22863883]; SUMO2 (BioGRID) [PMID 32786267]; SUOX (BioGRID) [PMID 32393512]; SWT1 (BioGRID) [PMID 32393512]; SYCE2 (BioGRID) [PMID 32393512]; SYNC (BioGRID) [PMID 32393512]; SYT14 (BioGRID) [PMID 32393512]; SYT3 (BioGRID) [PMID 32393512]; SYTL1 (BioGRID) [PMID 32393512]; TACC2 (BioGRID) [PMID 32393512]; TAF1A (BioGRID) [PMID 32393512]; TAP2 (BioGRID) [PMID 32393512].
DDX39A interacts with TAS2R3 (BioGRID) [PMID 32393512]; TBC1D1 (BioGRID) [PMID 32393512]; TBC1D30 (BioGRID) [PMID 32393512]; TBCCD1 (BioGRID) [PMID 32393512]; TBX2 (BioGRID) [PMID 32393512]; TCEA3 (BioGRID) [PMID 32393512]; TCEAL1 (BioGRID) [PMID 32393512]; TCP11L2 (BioGRID) [PMID 32393512]; TEAD2 (IntAct/BioGRID) [PMID 25609649]; TERF1 (IntAct/BioGRID) [PMID 21044950]; TERF2 (IntAct/BioGRID) [PMID 21044950, 26186194, 28514442]; TERF2IP (IntAct/BioGRID) [PMID 21044950]; THAP5 (BioGRID) [PMID 32393512]; THOC1 (IntAct/BioGRID) [PMID 26496610, 33961781]; THOC2 (IntAct/BioGRID) [PMID 26496610]; THOC5 (IntAct/BioGRID) [PMID 26496610]; THOC7 (IntAct/BioGRID) [PMID 26496610]; THRB (BioGRID) [PMID 32393512]; TIFA (BioGRID) [PMID 32393512]; TIMP1 (BioGRID) [PMID 32393512]; TIPARP (BioGRID) [PMID 35439318]; TIRAP (BioGRID) [PMID 32393512]; TK1 (BioGRID) [PMID 32393512]; TK2 (BioGRID) [PMID 32393512]; TLL1 (BioGRID) [PMID 32393512].
DDX39A interacts with TLN2 (BioGRID) [PMID 32393512]; TM2D3 (IntAct/BioGRID) [PMID 26186194, 28514442]; TMC6 (BioGRID) [PMID 32393512]; TMC7 (BioGRID) [PMID 32393512]; TMCC1-DT (BioGRID) [PMID 32393512]; TMCO1 (BioGRID) [PMID 26344197]; TMEFF1 (BioGRID) [PMID 32393512]; TMEM100 (BioGRID) [PMID 32393512]; TMEM104 (BioGRID) [PMID 32393512]; TMEM138 (BioGRID) [PMID 32393512]; TMEM144 (BioGRID) [PMID 32393512]; TMEM150C (BioGRID) [PMID 32393512]; TMEM163 (BioGRID) [PMID 32393512]; TMEM169 (BioGRID) [PMID 32393512]; TMEM179B (BioGRID) [PMID 32393512]; TMEM185A (BioGRID) [PMID 32393512]; TMEM19 (BioGRID) [PMID 32393512]; TMEM199 (BioGRID) [PMID 32393512]; TMEM218 (BioGRID) [PMID 32393512]; TMEM223 (BioGRID) [PMID 32393512]; TMEM255A (BioGRID) [PMID 32393512]; TMEM262 (BioGRID) [PMID 32393512]; TMEM263 (BioGRID) [PMID 32393512]; TMEM267 (BioGRID) [PMID 32393512]; TMEM38A (BioGRID) [PMID 32393512].
DDX39A interacts with TMEM39B (BioGRID) [PMID 32393512]; TMEM44 (BioGRID) [PMID 32393512]; TMEM59L (BioGRID) [PMID 32393512]; TMEM63B (IntAct/BioGRID) [PMID 26496610]; TMEM74B (BioGRID) [PMID 32393512]; TMEM81 (BioGRID) [PMID 32393512]; TMEM87A (BioGRID) [PMID 32393512]; TMSB15A (BioGRID) [PMID 32393512]; TMSB15B (BioGRID) [PMID 32393512]; TMTC2 (BioGRID) [PMID 32393512]; TNFRSF11A (BioGRID) [PMID 32393512]; TNFRSF25 (BioGRID) [PMID 32393512]; TNRC18P1 (BioGRID) [PMID 32393512]; TOLLIP (BioGRID) [PMID 33545068]; TOP1 (BioGRID) [PMID 35271311]; TOR1B (BioGRID) [PMID 32393512]; TPPP (BioGRID) [PMID 32393512]; TPRN (BioGRID) [PMID 32393512]; TPST2 (BioGRID) [PMID 32393512]; TRAF3 (BioGRID) [PMID 32393512]; TRAF6 (BioGRID) [PMID 32393512]; TRAM2-AS1 (BioGRID) [PMID 32393512]; TRDMT1 (BioGRID) [PMID 32393512]; TRIM16L (BioGRID) [PMID 32393512]; TRIM28 (BioGRID) [PMID 29955894].
DDX39A interacts with TRIM3 (BioGRID) [PMID 32393512]; TRIM36 (BioGRID) [PMID 32393512]; TRIM38 (BioGRID) [PMID 32393512]; TRIM52-AS1 (BioGRID) [PMID 32393512]; TRIM67 (BioGRID) [PMID 36215168]; TRIM69 (BioGRID) [PMID 32393512]; TRIM73 (BioGRID) [PMID 32393512]; TRIP4 (BioGRID) [PMID 32393512]; TRIQK (BioGRID) [PMID 32393512]; TRPC3 (BioGRID) [PMID 32393512]; TRPT1 (BioGRID) [PMID 32393512]; TRUB2 (BioGRID) [PMID 32393512]; TSACC (BioGRID) [PMID 32393512]; TSPAN17 (BioGRID) [PMID 32393512]; TSPAN5 (BioGRID) [PMID 32393512]; TSPEAR-AS2 (BioGRID) [PMID 32393512]; TTC21A (BioGRID) [PMID 32393512]; TTC39B (BioGRID) [PMID 32393512]; TTC8 (BioGRID) [PMID 32393512]; TUBA1A (BioGRID) [PMID 26186194]; TUBA4A (IntAct/BioGRID) [PMID 26186194, 28514442, 32393512]; TUBB3 (IntAct/BioGRID) [PMID 28514442, 32393512]; TUBBP5 (BioGRID) [PMID 32393512]; TVP23B (BioGRID) [PMID 32393512]; TWF1 (BioGRID) [PMID 32393512].
DDX39A interacts with TXNL1 (BioGRID) [PMID 35831314]; UBA5 (BioGRID) [PMID 20562859]; UBALD2 (BioGRID) [PMID 32393512]; UBE2I (BioGRID) [PMID 30217970, 32296183]; UBE2J1 (BioGRID) [PMID 32393512]; UBE2Q2 (BioGRID) [PMID 32393512]; UBE2W (BioGRID) [PMID 32393512]; UBQLN2 (BioGRID) [PMID 30442662]; UCHL3 (BioGRID) [PMID 30559450]; UCN (BioGRID) [PMID 32393512]; UFL1 (BioGRID) [PMID 32807901]; UMAD1 (BioGRID) [PMID 32393512]; UNC13D (BioGRID) [PMID 32393512]; UNC5A (BioGRID) [PMID 32393512]; URGCP (BioGRID) [PMID 32393512]; URM1 (BioGRID) [PMID 32393512]; USP11 (BioGRID) [PMID 33567341]; USP14 (BioGRID) [PMID 30425250]; USP2-AS1 (BioGRID) [PMID 32393512]; USP38 (BioGRID) [PMID 32393512]; VAMP1 (BioGRID) [PMID 32393512]; VAMP2 (BioGRID) [PMID 32393512]; VAMP4 (BioGRID) [PMID 32393512]; VAV1 (IntAct/BioGRID) [PMID 32203420]; VIRMA (BioGRID) [PMID 29507755].
DDX39A interacts with VPS4B (BioGRID) [PMID 32393512]; VPS9D1 (BioGRID) [PMID 32393512]; VSTM4 (BioGRID) [PMID 32393512]; WASH6P (BioGRID) [PMID 32393512]; WDR19 (BioGRID) [PMID 26186194, 32393512]; WDR5B (BioGRID) [PMID 32393512]; WDR83 (BioGRID) [PMID 32393512]; WFIKKN1 (BioGRID) [PMID 32393512]; WFS1 (IntAct) [PMID 32814053]; WIPF1 (BioGRID) [PMID 32393512]; WTAP (IntAct/BioGRID) [PMID 29507755]; XPA (BioGRID) [PMID 32393512]; YAF2 (BioGRID) [PMID 32393512]; YBX2 (BioGRID) [PMID 32393512]; YWHAE (BioGRID) [PMID 35831314]; YWHAQ (BioGRID) [PMID 35831314]; ZACN (BioGRID) [PMID 32393512]; ZAP70 (BioGRID) [PMID 32393512]; ZBTB14 (BioGRID) [PMID 32393512]; ZBTB3 (BioGRID) [PMID 32393512]; ZBTB38 (BioGRID) [PMID 29490077]; ZBTB41 (BioGRID) [PMID 32393512]; ZBTB49 (BioGRID) [PMID 32393512]; ZBTB7A (BioGRID) [PMID 26446488]; ZC3H14 (BioGRID) [PMID 33961781].
DDX39A interacts with ZC3H7A (BioGRID) [PMID 30995489]; ZC4H2 (BioGRID) [PMID 32393512]; ZCCHC18 (BioGRID) [PMID 32393512]; ZDHHC22 (BioGRID) [PMID 32393512]; ZFAND4 (BioGRID) [PMID 32393512]; ZFPM1 (BioGRID) [PMID 32393512]; ZNF155 (BioGRID) [PMID 32393512]; ZNF16 (BioGRID) [PMID 32393512]; ZNF18 (BioGRID) [PMID 32393512]; ZNF219 (BioGRID) [PMID 32393512]; ZNF221 (BioGRID) [PMID 32393512]; ZNF225 (BioGRID) [PMID 32393512]; ZNF227 (BioGRID) [PMID 32393512]; ZNF23 (BioGRID) [PMID 32393512]; ZNF250 (BioGRID) [PMID 32393512]; ZNF256 (BioGRID) [PMID 32393512]; ZNF28 (BioGRID) [PMID 32393512]; ZNF300 (BioGRID) [PMID 32393512]; ZNF322 (BioGRID) [PMID 32393512]; ZNF407-AS1 (BioGRID) [PMID 32393512]; ZNF417 (BioGRID) [PMID 32393512]; ZNF446 (BioGRID) [PMID 32393512]; ZNF470 (BioGRID) [PMID 32393512]; ZNF487 (BioGRID) [PMID 32393512]; ZNF530 (BioGRID) [PMID 32393512].
DDX39A interacts with ZNF544 (BioGRID) [PMID 32393512]; ZNF567 (BioGRID) [PMID 32393512]; ZNF568 (BioGRID) [PMID 32393512]; ZNF569 (BioGRID) [PMID 32393512]; ZNF584 (BioGRID) [PMID 32393512]; ZNF585B (BioGRID) [PMID 32393512]; ZNF606 (BioGRID) [PMID 32393512]; ZNF653 (BioGRID) [PMID 32393512]; ZNF654 (BioGRID) [PMID 32393512]; ZNF66 (BioGRID) [PMID 32393512]; ZNF660 (BioGRID) [PMID 32393512]; ZNF671 (BioGRID) [PMID 32393512]; ZNF764 (BioGRID) [PMID 32393512]; ZNF766 (BioGRID) [PMID 32393512]; ZNF77 (BioGRID) [PMID 32393512]; ZNF772 (BioGRID) [PMID 32393512]; ZNF83 (BioGRID) [PMID 32393512]; ZNF837 (BioGRID) [PMID 32393512]; ZNF879 (BioGRID) [PMID 32393512]; ZNG1A (BioGRID) [PMID 32393512]; ZNRF2 (BioGRID) [PMID 32393512]; ZNRF2P1 (BioGRID) [PMID 32393512]; ZRANB1 (BioGRID) [PMID 35944360]; ZSCAN16-AS1 (BioGRID) [PMID 32393512]; ZSCAN5A (BioGRID) [PMID 32393512].
DDX39A interacts with ZXDB (BioGRID) [PMID 32393512].
DDX39A is in a complex with ACTB (CORUM) [PMID 17620012]; ALYREF (IntAct) [PMID 14681455, 33191911]; API5 (CORUM) [PMID 17620012]; C1QBP (CORUM) [PMID 17620012]; CHTOP (IntAct) [PMID 14681455, 33191911]; CKB (CORUM) [PMID 17620012]; EMD (CORUM) [PMID 17620012]; ERH (IntAct) [PMID 14681455, 33191911]; FYTTD1 (IntAct) [PMID 14681455, 33191911]; H1-1 (CORUM) [PMID 17620012]; HDGF (CORUM) [PMID 17620012]; HNRNPK (CORUM) [PMID 17620012]; HNRNPL (CORUM) [PMID 17620012]; HNRNPU (CORUM) [PMID 17620012]; ILF3 (CORUM) [PMID 17620012]; IQGAP1 (CORUM) [PMID 17620012]; LEMD3 (CORUM) [PMID 17620012]; LMNB1 (CORUM) [PMID 17620012]; LSM8 (CORUM) [PMID 17620012]; LUZP4 (IntAct) [PMID 14681455, 33191911]; NCBP3 (IntAct) [PMID 14681455, 33191911]; NMI (CORUM) [PMID 17620012]; PDCD4 (CORUM) [PMID 17620012]; POLDIP3 (IntAct) [PMID 14681455, 33191911]; RBL2 (CORUM) [PMID 17620012].
DDX39A is in a complex with SARNP (IntAct) [PMID 14681455, 33191911]; SNRPD1 (CORUM) [PMID 17620012]; THOC1 (IntAct) [PMID 14681455, 33191911]; THOC2 (IntAct) [PMID 14681455, 33191911]; THOC3 (IntAct) [PMID 14681455, 33191911]; THOC5 (IntAct) [PMID 14681455, 33191911]; THOC6 (IntAct) [PMID 14681455, 33191911]; THOC7 (IntAct) [PMID 14681455, 33191911]; THRA (CORUM) [PMID 17620012]; YWHAE (CORUM) [PMID 17620012]; YWHAQ (CORUM) [PMID 17620012]; ZC3H11A (IntAct) [PMID 14681455, 33191911].